GO term: polar microtubule
Species: Candidozyma auris
Database: Gene Ontology annotations
Description: Any of the spindle microtubules that come from each pole and overlap at the spindle midzone. This interdigitating structure consisting of antiparallel microtubules is responsible for pushing the poles of the spindle apart.
Identifier: GO:0005827
Synonyms: pole-to-pole microtubule
Parent terms: is a spindle microtubule; part of spindle pole
Child terms with annotated genes: mitotic spindle polar microtubule (1)
Aspect: cellular component
Evidence codes: IEA electronic annotation

Genes annotated directly (1):
- B9J08_003034: located in, IEA
